Organism: Homo sapiens
Source: DisGeNET, curated associations
Class: Sign or Symptom

Associated genes (6):
- CP (ceruloplasmin): score 0.30; CTD; 1 papers
- DRD2 (dopamine receptor D2): score 0.30; CTD; 1 papers
- HTR2A (5-hydroxytryptamine receptor 2A): score 0.30; CTD; 1 papers
- OPRM1 (opioid receptor mu 1): score 0.30; CTD; 1 papers
- PDYN (prodynorphin): score 0.30; CTD; 1 papers
- PPP1R1B (protein phosphatase 1 regulatory inhibitor subunit 1B): score 0.30; CTD; 1 papers

Disease: Asterixis
UMLS: C0232766
